Organism: Homo sapiens
Source: MSigDB 2026.2.Hs, Human Phenotype Ontology

Members (31):
SPG11, PRKCG, SCYL1, XRCC1, RAB3A, PMPCA, TPP1, PRDX3, GJB1, TUBA4A, TMEM106B, ALS2, RFC4, STUB1, ZFYVE26, ATN1, TMEM240, KCND3, RFC1, KIF1A, RNF170, RUBCN, ANO10, UCHL1, ATP2B3,
SETX, DAGLA, PIK3R5, CACNA1A, CACNA1G, FMR1

Set: HP_SACCADIC_SMOOTH_PURSUIT_INTERRUPTIONS
Saccadic smooth pursuit interruptions. An abnormality of tracking eye movements in which smooth pursuit is interrupted by an abnormally high number of saccadic movements. [https://orcid.org/0000-0002-0736-9199]
Exact source: HP:0001152
